Organism: Xenopus laevis
Source: Gene Ontology annotations
Aspect: biological process
Evidence codes: IEA electronic annotation; IGI genetic interaction; IMP mutant phenotype; ISS sequence or structural similarity

Genes annotated directly (6):
- hhex.L (hematopoietically expressed homeobox L homeolog): acts upstream of or within, IMP PMID:16936074
- wls.L (wntless Wnt ligand secretion mediator L homeolog): acts upstream of or within, IGI with wnt4.L PMID:19223472; ISS PMID:16678096
- wls.S (wntless Wnt ligand secretion mediator S homeolog): acts upstream of or within, ISS
- zic1.S (Zic family zinc finger 1 S homeolog): acts upstream of or within, IGI with wnt8a.L PMID:16892174
- zranb1.L (zinc finger RANBP2-type containing 1 L homeolog): acts upstream of or within, ISS
- zranb1.S (zinc finger RANBP2-type containing 1 S homeolog): acts upstream of or within, ISS

Genes annotated directly: acts upstream of or within, IEA (7):
rspo1.L rspo1.S sulf1.L sulf1.S sulf2.L sulf2.S zeb2.S

Further genes annotated to more specific terms (12):
- bambi.L (BMP and activin membrane-bound inhibitor L homeolog)
- bambi.S (BMP and activin membrane-bound inhibitor S homeolog)
- fgf8.L (fibroblast growth factor 8 L homeolog)
- fgf9.S (fibroblast growth factor 9 S homeolog)
- hwa.L (huluwa L homeolog)
- lgr4.S (leucine-rich repeat containing G protein-coupled receptor 4 S homeolog)
- lgr5.L (leucine-rich repeat containing G protein-coupled receptor 5 L homeolog)
- rnf146.S (ring finger protein 146 S homeolog)
- rspo3.L (R-spondin 3 L homeolog)
- vangl2.L (VANGL planar cell polarity protein 2 L homeolog)
- wnt5b.S (Wnt family member 5B S homeolog)
- xiap.L (X-linked inhibitor of apoptosis L homeolog)

GO term: positive regulation of Wnt signaling pathway
Any process that activates or increases the frequency, rate or extent of Wnt signal transduction.
Identifier: GO:0030177
Synonyms: positive regulation of frizzled signaling pathway; positive regulation of frizzled signalling pathway; positive regulation of Wnt receptor signaling pathway; positive regulation of Wnt receptor signalling pathway; positive regulation of Wnt-activated signaling pathway; up regulation of frizzled signaling pathway
Parent terms: is a positive regulation of signal transduction; is a regulation of Wnt signaling pathway
Regulates: positively regulates Wnt signaling pathway
Child terms with annotated genes: positive regulation of canonical Wnt signaling pathway (9); positive regulation of non-canonical Wnt signaling pathway (3)
